muscle thin filament assembly (GO:0071689)
Caenorhabditis elegans, WormEnrichr library GO Biological Process AutoRIF Predicted zscore

Set type: genes predicted for the term from their co-expression with genes already linked to it

Genes (200):
acr-8, acy-3, alp-1, apl-1, arrd-25, asd-2, atf-2, atgp-1, bam-2, bicd-1, blmp-1, C01B10.11, C02B10.3, C02D5.2, C05D10.4, C05D9.3, C11E4.6, C17H11.6, C18D11.1, C24A3.2, C34C12.6, C49A1.10, cdh-9, ceh-20, cest-16,
clc-6, cnb-1, cor-1, ctg-2, D2092.4, ddr-2, deb-1, dep-1, dim-1, dnj-24, dre-1, dyc-1, dys-1, efn-2, egal-1, egl-13, egl-15, egl-19, egl-30, egl-44, elp-1, emb-9, ephx-1, eps-8, exc-5,
exc-7, F07A11.4, F10G8.8, F11D5.1, F11E6.8, F14B8.5, F21C10.7, F33G12.6, F42C5.9, F42H10.3, F43B10.1, F44A2.5, F44B9.2, F46C5.6, F53F10.1, F54D1.6, F54E4.3, fbxl-4, fdgt-1, fhod-1, fln-2, frm-2, frm-3, fut-8, gei-15,
gid-2, gldi-7, gldi-9, gly-6, hex-2, his-71, hlb-1, hpo-28, hsp-25, hum-4, hum-6, iff-2, ifp-1, igcm-1, ikb-1, inx-1, inx-12, inx-13, inx-15, inx-5, jmjd-3.1, jph-1, K09F5.6, kgb-1, kin-29,
klc-2, klp-3, ldb-1, lin-1, lrch-1, lron-3, ltd-1, madd-2, mca-2, mig-10, mig-6, mlc-1, mlp-1, mrp-1, mtcl-1, mup-2, mxt-1, myo-3, nhl-1, noca-2, nrfl-1, osg-1, pan-1, pat-12, pat-2,
pat-4, pat-9, plx-2, pmk-3, prmn-1, ptp-1, R03H10.2, rfip-1, rga-5, rgl-1, rig-1, rpl-11.2, rrc-1, rsbp-1, rsf-1, sdpn-1, sem-4, set-18, set-30, sfxn-5, shn-1, smp-1, snf-11, soc-2, somi-1,
sorb-1, spv-1, stn-2, sup-12, sup-37, syd-2, syg-2, T04B2.3, T13C2.3, T13H5.1, T14B1.1, T19C3.4, T28D6.4, tag-278, tag-343, tmc-2, tmem-24, tni-1, tns-1, tnt-3, tsp-14, ttbk-7, ttyh-1, uig-1, unc-112,
unc-115, unc-120, unc-36, unc-44, unc-45, unc-52, unc-68, unc-70, unc-82, unc-83, unc-95, unc-96, unc-97, W01C8.5, W03G11.4, W05F2.4, W06H8.6, wdr-62, wrk-1, Y44A6D.3, Y57G11C.31, Y69E1A.5, ZC190.4, ZC247.2, ztf-27
